Transcription factor: Trl (Trithorax-like)
Species: Drosophila melanogaster
Database: TFLink, small-scale evidence

Targets (9):
- Adhr (Adh-related): inferred by curator [ORegAnno]; PMID 1408750, 26578589
- alphaTub84B (alpha-Tubulin at 84B): DNase I footprinting,chromatin immunoprecipitation assay,inferred by curator [GTRD,ORegAnno,REDfly]; PMID 7984422, 26578589, 27924024, 20965965
- dpp (decapentaplegic): DNase I footprinting,chromatin immunoprecipitation assay,inferred by curator [GTRD,ORegAnno,REDfly]; PMID 20965965, 7791801, 26578589, 27924024
- Eig71Eg (Ecdysone-induced gene 71Eg): inferred by curator [ORegAnno]; PMID 26578589, 2501151; inferred by curator [ORegAnno]; PMID 26578589, 2501151
- Hsp26 (Heat shock protein 26): DNase I footprinting,chromatin immunoprecipitation assay,inferred by curator [GTRD,ORegAnno,REDfly]; PMID 20965965, 8474442, 26578589, 27924024
- Kr (Kruppel): DNase I footprinting,chromatin immunoprecipitation assay,inferred by curator [GTRD,ORegAnno,REDfly]; PMID 20965965, 1985916, 26578589, 27924024
- tll (tailless): DNase I footprinting,chromatin immunoprecipitation assay,inferred by curator [GTRD,ORegAnno,REDfly]; PMID 20965965, 26578589, 27924024, 8543159
- Trl (Trithorax-like): DNase I footprinting,chromatin immunoprecipitation assay,inferred by curator [GTRD,ORegAnno,REDfly]; PMID 20965965, 12200449, 27924024, 26578589
- Ubx (Ultrabithorax): DNase I footprinting,chromatin immunoprecipitation assay,inferred by curator [GTRD,ORegAnno,REDfly]; PMID 26578589, 20965965, 2897243, 27924024, 12853632
